Organism: Mus musculus
Source: miEAA, GO Annotations indirect mature

microRNAs (29):
mmu-miR-875-5p, mmu-miR-1a-3p, mmu-miR-324-3p, mmu-miR-686, mmu-miR-342-3p, mmu-miR-344e-3p, mmu-miR-504-5p, mmu-miR-7b-5p, mmu-miR-344d-3p, mmu-miR-126a-3p, mmu-miR-3102-3p, mmu-miR-9-5p, mmu-miR-7a-5p, mmu-miR-340-5p, mmu-miR-5116, mmu-miR-465a-5p, mmu-miR-10b-5p, mmu-miR-760-5p, mmu-miR-10a-5p, mmu-miR-124-3p, mmu-miR-291b-3p, mmu-miR-410-3p, mmu-miR-145a-5p, mmu-miR-465c-5p, mmu-miR-155-5p,
mmu-miR-465b-5p, mmu-miR-129-5p, mmu-miR-126a-5p, mmu-miR-1949

microRNA set: defense response to tumor cell (GO:0002357)
